# b19

Organism: Homo sapiens
Source: Harmonizome dataset GeneRIF Biological Term Annotations
Set type: biological term
Association: gene-biological term associations from literature-supported statements describing functions of genes
Measurement: association by literature curation

Genes (14):
IL1A ITGB1 STAT5A HIF1A CD93 CASP9 STAT3 CASP3 EPOR HLA-DRB1 PIAS3 CDKN2B TNF IL1B
